# glomerular endothelium development

Organism: Sus scrofa
Source: Gene Ontology annotations
Aspect: biological process
Evidence codes: IEA electronic annotation

The process whose specific outcome is the progression of the glomerular endothelium over time, from its formation to the mature structure. The glomerular endothelium is an epithelial tissue that covers the internal surfaces of the glomerulus.

Genes annotated directly: involved in, IEA (4):
CD34, EDN1, EDNRA, PECAM1

Identifier: GO:0072011
Parent terms: is a endothelium development; is a glomerular epithelium development; part of glomerulus vasculature development
